Set: Basophil:Lung
Species: Homo sapiens
Database: Enrichr library CellMarker Augmented 2021
Set type: marker genes of a cell type
Resource: http://biocc.hrbmu.edu.cn/CellMarker/

Genes (100):
CLEC5A, GIMAP5, MS4A7, PLXDC2, TMEM176B, GIMAP6, CD1C, CD93, CXCL9, ADAMDEC1, CXCL10, CYBB, CSF1R, C3AR1, ZNF366, SIGLEC7, CD86, MS4A6A, GBP1, CCR2, CCR1, FRMD4B, MARCO, MS4A14, CCL8,
CD36, LILRB2, F13A1, TLR2, GIMAP8, MAF, TIFAB, CD1E, SLAMF8, FOLR2, CD163, LPAR6, FCER1G, SIGLEC1, GIMAP4, CD14, HLA-DMB, HLA-DRB1, PLA2G7, HLA-DPA1, SLC9A9, CSF2RB, CD2, C1QC, RASGEF1B,
MAFB, C1QA, HK3, HLA-DRB3, STAB1, CPA3, CCR5, GIMAP7, CCL4, SIGLEC9, FCGR3A, GPR34, MS4A4A, CLEC10A, FPR3, MRC1, CCL18, CMKLR1, SLA, SMAD1, CD4, HAVCR2, LYZ, CLEC7A, HLA-DRA,
IDO1, AOAH, HLA-DPB1, TFEC, TNFSF10, MSR1, CD209, TYROBP, CTSS, FGL2, JAML, TMEM176A, TLR8, IGSF6, AQP9, P2RY13, HCK, HPGDS, VSIG4, HLA-DQB1, FCER1A, MPEG1, CTSO, RNASE6, C1QB
